GO term: establishment or maintenance of microtubule cytoskeleton polarity
Species: Xenopus tropicalis
Database: Gene Ontology annotations
Description: Any cellular process that results in the specification, formation or maintenance of polarized microtubule-based cytoskeletal structures.
Identifier: GO:0030951
Parent terms: is a microtubule cytoskeleton organization; is a establishment or maintenance of cytoskeleton polarity
Aspect: biological process
Evidence codes: IBA biological aspect of ancestor; IEA electronic annotation

Genes annotated directly (1):
- ckap5 (cytoskeleton associated protein 5): acts upstream of or within, IEA | involved in, IBA
